# HCK

Organism: Homo sapiens
Source: Harmonizome dataset MSigDB Cancer Gene Co-expression Modules
Set type: co-expressed gene
Association: gene-gene associations by co-expression of genes across collections of microarray samples
Measurement: gene expression by microarray or RNA-seq

HCK proto-oncogene, Src family tyrosine kinase. The protein encoded by this gene is a member of the Src family of tyrosine kinases. This protein is primarily hemopoietic, particularly in cells of the myeloid and B-lymphoid lineages. It may help couple the Fc receptor to the activation of the respiratory burst. In addition, it may play a role in neutrophil migration and in the degranulation of neutrophils. Multiple isoforms with different subcellular distributions are produced due to both alternative splicing and the use of alternative translation initiation codons, including a non-AUG (CUG) codon. [provided by RefSeq, Feb 2010] (NCBI Entrez Gene Database, 3055)

Genes (94):
SH3BGRL3, LILRA2, FCER1G, FCN1, CLEC7A, DPEP2, LST1, LILRA5, C5AR1, FRAT1, LILRA3, APOBEC3A, MNDA, PYCARD, MCL1, EVI2B, SECTM1, GABARAP, TLR8, CLEC4A, SDCBP, TBXAS1, TNFSF10, MS4A6A, STX11,
VNN1, PECAM1, LILRA6, ITGAX, ARRB2, NOD2, TYMP, SLC7A7, RHOG, CPVL, CFP, GMIP, BST1, TNFRSF1B, IGSF6, CD302, CD1D, HSD17B11, SULT1A1, TLR2, HK3, NAGK, FBXL5, CHST15, FPR1,
CDA, S100A4, ADA2, PLBD1, AIF1, STXBP2, LY96, PILRA, THEMIS2, LILRB2, ZNF467, TREM1, ITGB2, LILRA1, PPT1, AP1S2, DPYD, LILRB1, TNFAIP2, RGS2, HCK, FGL2, CASP1, EVI2A, CTSS,
PSAP, CD14, FGR, MYO1F, TYROBP, SPI1, S100A9, LILRB3, CD93, CYBB, FCGR2A, IFNGR1, CMTM6, NCF2, UBE2D1, COTL1, CCR1, TMEM127, RNF130

Link: http://www.broadinstitute.org/gsea/msigdb/cards/GNF2_HCK
